# GPS2 (G protein pathway suppressor 2)

Organism: Homo sapiens
Source: ChIP-Atlas target genes
Method: ChIP-seq peaks within 1 kb of the transcription start site, averaged over public experiments; at most 1,000 genes are listed

Genes ranked by mean peak score (413):
SOCS2, ST6GALNAC3, MAPKAPK3, CISH, COLEC12, MTRNR2L8, ZCCHC3, RASGRP3, MTRNR2L2, NFKBIA, EIF5A2, CALM1, SLC39A10, ERG, PTX3, PHLDB1, ITGB2, HNRNPA2B1, CBX3, CTSS, DHRS3, OSMR, NEBL, CITED2, UBB,
BCL6, PLD1, ABCG1, SKIDA1, IFIT3, TJP2, S1PR1, NUDT3, LOXL2, STX18, PARP2, C1orf141, WDR74, PIWIL2, RCOR3, SRSF7, SEPTIN7, KCTD11, ARL15, BHLHE40, HIVEP1, CALM2, TIGD2, SH3BP4, GREM2,
TOB1, H2AX, FAM43A, FLOT1, H3-3B, GPR137, BAD, EIF4G2, GPBP1, COL1A1, ICE2, FUS, DICER1, BTG1, NNMT, FHL2, CCN2, LY6K, CCNL1, MSMO1, ATXN7L2, RWDD1, SKIL, ALDH18A1, PLK2,
CCDC102B, C3, GNAI3, EPC2, KDM4A, ARHGAP24, ARMC5, TMEM242, EEF1A1, NUF2, RPS12, RGS2, DAGLA, COL1A2, SDC4, RABL2B, FN1, ZBTB4, POLR2A, CREB3L2, TSN, HSD11B1, TAF4, ZNF76, SPTAN1,
AXL, DDR2, SLC38A2, GXYLT2, AFF1, VASN, TMEM9, SLC39A14, MYLIP, TBL1X, INTS6, UBE2S, TOB2, MTUS2, RBM43, KLF7, GLS, ANPEP, GPCPD1, NFATC1, CD63, NOTCH2NLA, PPP1R3D, FAM217B, NIBAN1,
ADAMTS1, TARS1, ZCWPW1, NDRG1, MEPCE, UPP1, SEMA3C, QPRT, MTF2, RAB30, POLR3F, MINDY2, DZANK1, TUBA1B, AMMECR1L, FASTKD1, TRIB1, SLC2A3, SIPA1L1, CLDN12, PTPN13, H2BC26, H2AC25, BIN1, ZNF221,
RGS16, MAN1C1, HNRNPUL1, GPR39, FBXO31, CCDC198, SMAD3, JUNB, GTF2A1, NFKBIZ, KIAA1958, IPO13, CSRNP2, HSDL2-AS1, VAC14, POLR3E, NOTCH2NLC, NBN, AP1M1, PPCDC, PAMR1, CCL11, PRDX1, DRAM1, DDIT4,
SLC9B1, LUM, AHI1, ZNF397, NME1-NME2, NME1, MACIR, TNFSF4, PSORS1C1, HSPB7, TNFAIP3, SYPL1, LRRN4CL, DNAH14, CYB561, AMDHD2, TSEN15, SEPTIN9, C2CD2, USP3, TBL1XR1, SBF2, HAPSTR1, MRPL39, LMO7,
IL4I1, EIF4A1, HNRNPAB, UBC, TARS3, SMIM10L1, SEC61A1, RASSF9, PRH1-TAS2R14, MAPKAPK5, DPT, C1RL, BRD2, TMSB4X, ACVR1, PPP5D1P, HRH1, FNDC3B, CALM3, WBP1L, RCOR1, MRC2, CTHRC1, ZSCAN22, TCF4,
RBKS, CSPP1, CSKMT, C11orf98, BABAM2, TUBE1, RPS29, FAM229B, WTIP, SASH1, RASAL2, LYST, PCTP, GPRC5A, GAGE2C, GAGE2B, GAGE2A, ELOVL3, THAP10, RAB6C, PDE4B, N4BP2, LRRC49, DTNA, STAT1,
SLC45A4, RARG, CEP43, TBC1D19, NEURL2, CTSA, CDCA7L, PRKN, PACRG, DAB2, XPO7, SRSF1, RPLP0, CEP63, ANAPC13, FTL, PEX3, ADAT2, TTC32, DIRAS2, CCDC107, ZNF644, UAP1, TRIM4, TFB1M,
SPAG16, RLF, RABL2A, PLIN2, NDUFS7, GTF2H2C_2, GTF2H2C, FAF1, MEDAG, IER5, CAPS2, SIRT4, IFNAR1, DENND4A, WDR36, MRPS33, KAZN, FIGNL1, WLS, MRTFB, LINC01638, HRCT1, HIP1, ZBTB26, XPC,
PIGM, MTMR2, LSM3, LRIF1, NBPF1, WWC2, SCARB1, USPL1, PSMB1, NFE2L2, KDM3A, HMGB1, RERG, PIBF1, DIS3, NFATC4, ACADL, SKIC8, JMJD1C, FUCA2, SLC29A3, SEC24D, POR, PEX2, GLIPR1L2,
PIGK, NR1H3, PTGR1, POLDIP3, NOL7, NME6, MSL2, LOX, FYN, ATP5MC3, STAM2, SLC25A45, GARS1, CLN5, TPT1, CYP19A1, CAST, STRBP, S100A2, KGD4, MBNL1, DRC8, CTNNB1, RBMS1, ATP5MG,
ME1, FADS2, SOD2, SESN1, NR1D2, NKIRAS1, LYRM4, L3HYPDH, JKAMP, FARS2, CBFA2T2, ACAT2, ZNF335, UQCRC1, SECISBP2, NR4A1, KMT2A, TANK, SLC36A1, RAB23, NVL, COG2, ZNF419, SCYL3, PHF3,
BCAR3, COA7, CLTC, RYR2, PRRG1, NCOA7, TTC4, SEPTIN2, HEMK2, HDLBP, GCLM, ZC4H2, AGPS, XRRA1, SPCS2, CUL7, TMEM161B, NCOA4, HIPK3, FGF1, CMTR2, AIG1, NOTCH2, SLC24A1, MCTP1,
INTS14, DNM3, TSNAX, IKZF5, ACADSB, SLC16A1, ZC3H6, ROCK2, SLC35B1, FAM174A, CSRNP1, RASA3, CYP7A1
